# protein-arginine omega-N symmetric methyltransferase activity

Organism: Homo sapiens
Source: Gene Ontology annotations
Aspect: molecular function
Evidence codes: EXP inferred from experiment; IBA biological aspect of ancestor; IDA direct assay; IEA electronic annotation; IMP mutant phenotype

Catalysis of the addition of a second methyl group to methylated peptidyl-arginine. Methylation is on the terminal nitrogen (omega nitrogen) residue that is not already methylated, resulting in symmetrical peptidyl-N(omega),N'(omega)-dimethyled arginine residues.

Genes annotated directly (4):
- PRMT5 (protein arginine methyltransferase 5): enables, IMP PMID:17709427; EXP PMID:19011621; EXP PMID:21081503; IDA PMID:22143770; 3 more
- NDUFAF7 (NADH:ubiquinone oxidoreductase complex assembly factor 7): enables, IMP PMID:24089531; IEA; IBA
- PRMT7 (protein arginine methyltransferase 7): enables, IDA PMID:15494416; IMP PMID:17709427; IDA PMID:19110445; IEA
- PRMT9 (protein arginine methyltransferase 9): enables, IMP PMID:25737013; EXP PMID:25979344; EXP PMID:27387499; IEA

Identifier: GO:0035243
Synonyms: protein arginine omega-N symmetric methylase activity; protein arginine omega-N symmetric methyltransferase activity
Parent terms: is a protein-arginine N-methyltransferase activity
